intestinal pseudo-obstruction
Homo sapiens, DISEASES (Jensen lab), knowledge channel; confidence from 1 to 5

A colonic disease that is characterized by bowel obstruction resulting from impairment of the muscle contractions that move food through the digestive tract.

Identifier: DOID:0080072
Synonyms: chronic idiopathic intestinal pseudo-obstruction; chronic intestinal pseudo-obstruction; chronic intestinal pseudoobstruction; deficiency of argyrophil myenteric plexus; enteric neuropathy; familial visceral neuropathy, autosomal recessive
Parent terms: is a colonic disease; is a ileus; is a nervous system disease
Child terms with annotated genes: chronic atrial and intestinal dysrhythmia (1); megacystis-microcolon-intestinal hypoperistalsis syndrome (4); mitochondrial DNA depletion syndrome 8A (1); Familial Visceral Myopathy (4)

Genes annotated directly: confidence 5, MedlinePlus (5):
- ACTG2 (actin gamma 2, smooth muscle)
- FLNA (filamin A)
- LMOD1 (leiomodin 1)
- MYH11 (myosin heavy chain 11)
- MYLK (myosin light chain kinase)

Further genes annotated to more specific terms (2):
- RRM2B (ribonucleotide reductase regulatory TP53 inducible subunit M2B)
- SGO1 (shugoshin 1)
